agmatinase activity
Schizosaccharomyces pombe, Gene Ontology annotations

Catalysis of the reaction: agmatine + H2O = putrescine + urea.

Identifier: GO:0008783
Parent terms: is a hydrolase activity, acting on carbon-nitrogen (but not peptide) bonds, in linear amidines
Aspect: molecular function
Evidence codes: IBA biological aspect of ancestor; IEA electronic annotation; ISS sequence or structural similarity

Genes annotated directly (3):
- SPOM_SPAC11D3.09 (agmatinase): enables, IEA; IBA
- SPOM_SPBC8E4.03 (agmatinase 2): enables, IEA
- SPOM_SPAPB24D3.03 (agmatinase): enables, IEA; ISS; IBA
